Organism: Danio rerio
Source: FishEnrichr library GO Biological Process GeneRIF Predicted zscore
Set type: genes predicted for the term from their co-expression with genes already linked to it

Genes (88):
- urb2 (URB2 ribosome biogenesis homolog)
- myo18ab (myosin XVIIIA b)
- aspm (assembly factor for spindle microtubules)
- jmjd6 (jumonji domain containing 6, arginine demethylase and lysine hydroxylase)
- lnx2b (ligand of numb-protein X 2b)
- slc16a3b (solute carrier family 16 member 3b)
- ncaph (non-SMC condensin I complex, subunit H)
- llgl1 (LLGL scribble cell polarity complex component 1)
- myo1ea (myosin IEa)
- plk1 (polo-like kinase 1 (Drosophila))
- cdt1 (chromatin licensing and DNA replication factor 1)
- micall2b (mical-like 2b)
- caprin2 (caprin family member 2)
- eng (endoglin)
- ca15b (carbonic anhydrase 15b)
- prdm5 (PR domain containing 5)
- ahctf1 (AT-hook containing transcription factor 1)
- tgfb3 (transforming growth factor, beta 3)
- fermt2 (FERM domain containing kindlin 2)
- kdr (kinase insert domain receptor (a type III receptor tyrosine kinase))
- lmo7b (LIM domain 7b)
- dnmt1 (DNA methyltransferase 1)
- itga5 (integrin subunit alpha 5)
- ctnna1 (catenin alpha 1)
- irag2 (inositol 1,4,5-triphosphate receptor associated 2)
- spry4 (sprouty homolog 4 (Drosophila))
- hmmr (hyaluronan mediated motility receptor)
- jag2b (jagged canonical Notch ligand 2b)
- ctsba (cathepsin Ba)
- prpf8 (pre-mRNA processing factor 8)
- fgfr1a (fibroblast growth factor receptor 1a)
- cyp11a1.1 (cytochrome P450 family 11 subfamily A member 1, tandem duplicate 1)
- bmb (brambleberry)
- chd8 (chromodomain helicase DNA binding protein 8)
- myh9a (myosin, heavy chain 9a, non-muscle)
- ajuba (ajuba LIM protein)
- trpv4 (transient receptor potential cation channel, subfamily V, member 4)
- mid1ip1l (MID1 interacting protein 1, like)
- ltbp3 (latent transforming growth factor beta binding protein 3)
- ednraa (endothelin receptor type Aa)
- ninl (ninein-like)
- bmp15 (bone morphogenetic protein 15)
- epcam (epithelial cell adhesion molecule)
- gspt1l (G1 to S phase transition 1, like)
- yap1 (Yes1 associated transcriptional regulator)
- kif11 (kinesin family member 11)
- ncapd2 (non-SMC condensin I complex, subunit D2)
- racgap1 (Rac GTPase activating protein 1)
- sass6 (SAS-6 centriolar assembly protein)
- cemip2 (cell migration inducing hyaluronidase 2)
- mylipa (myosin regulatory light chain interacting protein a)
- uhrf1 (ubiquitin-like with PHD and ring finger domains 1)
- ccnb1 (cyclin B1)
- tnpo2a (transportin 2a)
- septin9a (septin 9a)
- amotl2a (angiomotin like 2a)
- tpcn2 (two pore segment channel 2)
- lmx1ba (LIM homeobox transcription factor 1, beta a)
- plxnb2a.1 (plexin b2a, tandem duplicate 1)
- tmprss4a (transmembrane serine protease 4a)
- ccnb2 (cyclin B2)
- hells (helicase, lymphoid specific)
- ehd1b (EH domain containing 1b)
- micall2a (mical-like 2a)
- msna (moesin a)
- cdh1 (cadherin 1, type 1, E-cadherin (epithelial))
- cdh5 (cadherin 5)
- pak4 (p21 protein (Cdc42/Rac)-activated kinase 4)
- pdgfra (platelet-derived growth factor receptor, alpha polypeptide)
- sox19b (SRY-box transcription factor 19b)
- aurka (aurora kinase A)
- vclb (vinculin b)
- asz1 (ankyrin repeat, SAM and basic leucine zipper domain containing 1)
- dtl (denticleless E3 ubiquitin protein ligase adapter)
- sulf1 (sulfatase 1)
- buc (bucky ball)
- top2a (DNA topoisomerase II alpha)
- ror2 (receptor tyrosine kinase-like orphan receptor 2)
- ippk (inositol-pentakisphosphate 2-kinase)
- slc25a25a (solute carrier family 25 member 25a)
- rock2a (rho-associated, coiled-coil containing protein kinase 2a)
- anln (anillin, actin binding protein)
- itpr3 (inositol 1,4,5-trisphosphate receptor, type 3)
- cnp (2',3'-cyclic nucleotide 3' phosphodiesterase)
- esco2 (establishment of sister chromatid cohesion N-acetyltransferase 2)
- kitlga (kit ligand a)
- pard6gb (par-6 family cell polarity regulator gamma b)
- cul4b (cullin 4B)

Gene list: regulation of glomerular filtration (GO:0003093)
